Organism: Homo sapiens
Source: Enrichr library Rummagene kinases
Set type: gene sets mined from supplementary tables of open-access papers
Resource: https://rummagene.com/

Genes (20):
- EFNA5 (ephrin A5)
- ITGB1 (integrin subunit beta 1)
- GNB4 (G protein subunit beta 4)
- SOS1 (SOS Ras/Rac guanine nucleotide exchange factor 1)
- VEGFC (vascular endothelial growth factor C)
- CASP9 (caspase 9)
- PIK3R2 (phosphoinositide-3-kinase regulatory subunit 2)
- PPP2R2B (protein phosphatase 2 regulatory subunit Bbeta)
- IFNB1 (interferon beta 1)
- AKT2 (AKT serine/threonine kinase 2)
- KRAS (KRas proto-oncogene, GTPase)
- GNG4 (G protein subunit gamma 4)
- COL1A2 (collagen type I alpha 2 chain)
- COL6A2 (collagen type VI alpha 2 chain)
- RBL2 (RB transcriptional corepressor like 2)
- CDKN1A (cyclin dependent kinase inhibitor 1A)
- FGFR3 (fibroblast growth factor receptor 3)
- MAPK3 (mitogen-activated protein kinase 3)
- NR4A1 (nuclear receptor subfamily 4 group A member 1)
- EPHA2 (EPH receptor A2)

Gene set: PMC7848376-SCT3-10-251-s003.docx-3-PI3K-AKT SIGNALING PATHWAY TARGET GENES N 209 9 AKT1
Study: PMC7848376
